ATF7 (activating transcription factor 7)
Homo sapiens, ChEA3 tissue library, adipose

Content: genes co-expressed with the factor in samples of this tissue

Co-expressed genes (300):
RP11-274B21.2, GTF2IP12, TAF1, RP11-384K6.6, MDC1, BMS1P1, POLR1HASP, R3HDM2, FOXN3, ZC3H6, KAT6B, YLPM1, PRDM2, NUP214, SPDYE5, SCAND2P, ZNF385C, WHAMMP3, CECR7, ZNF19, SPDYE1, SEPTIN7P2, L3MBTL1, EPB41L4A, SPEN,
GPATCH8, NUDT3, RP11-1023L17.1, NBPF1, PPFIA1, AC005154.7, NHSL2, PIGL, USP54, GTF2IP20, SPAAR, UHRF2P1, NCBP3, MLLT10, LASP1NB, ZNF785, LRRC37BP1, ABO, LRRC37B, EP300, CLSTN2, C2orf92, SHISA6, DET1, PDPR,
ANKRD20A5P, SLC71A3P, EIF4ENIF1, GOLGA8R, PTPN3, CROCCP3, CH17-472G23.2, GFOD3P, ZNF765, ZC3H12B, ZNF608, CTTNBP2NL, EMP2, MUC20, LRRC37A3, ZNF727, RP5-1063M23.3, SBF2, RP11-755J8.1, BP-2189O9.2, RP11-291L22.9, TAOK1, SEMA6A, AGAP5, RP11-236F9.2,
GANC, SPDYE2, NCOA6, ATP6AP1L, RP11-308D16.2, INSL6, THSD7A, TPTE2P2, SMIM31, PLEKHM3, KIF27, RPL23AP87, KMT2A, FRRS1L, RP3-449O17.1, UBE2Q2P1, SDHAP1, PHACTR4, SCIMP, NBPF9, RP11-574E24.3, STARD13, AGAP1, AC093642.5, EPC1,
IFT38, SOX5, TCF7L2, NOL4L, GATAD2B, DIP2C-AS1, LINC00680, WNK1, DAAM2, TIRAP, ZNF154, RP11-381O7.3, DCUN1D2, AP000347.2, TAB3, RUNX1T1, FER1L5, IQANK1, ROCK1, CHN2, KCNB1, RP11-574K11.31, NKAPP1, SRARP, DNM1P51,
TTC6, SHISAL2A, RP13-726E6.2, ZNF525, DIAPH2, ZNF532, ADAM20P1, ZNF701, GJA5, IDS, PDPK1, NFATC3, ITGA9, SMAD1, METTL21EP, TCTN2, GTF2IP13, TJP1, MRPS17P1, PRICKLE2, AFF1, CLCN6, ZNF839, FRG1HP, RP11-52B19.10,
PARGP1, TMC7, GOLGA8M, HLA-L, FAM184A, RP11-96C23.11, FAM231D, CFLAR, MYADM, SRGAP2, HNRNPU, NPIPB4, RP11-504P24.3, SMARCA2, DMAC2L, CUBN, RP11-849H4.2, RP11-1277A3.2, RP11-206L10.2, ZNF611, RP11-586D19.1, CTXND1, BX004987.1, PPP2R2B, CYP4A11,
CCDC200, DNAAF4, RP11-507M3.1, PER3, RRN3P3, DNAL1, SLC68A1, RP11-295P9.13, MAGI2, LRRC37A4P, ANKRD20A3P, ANKRD20A1, SRRM2, AC156455.2, DYNC2I1, NSD3, PA2G4P4, PCGF3, KMT2E, CAPN3, VSTM2A, RP4-631H13.6, AC007875.2, ZNF366, IQCC,
ZNF462, BEND7, RP11-353N4.5, HNRNPA1P76, ZNF337, SYNE4, MUC21, SIN3A, BAZ2B, PKD2L2, TSGA13, AGAP4, BMS1P3, ASXL3, RP11-106M3.2, CASP8AP2, GABRG3, KIAA1671, ZNF675, ZHX2, OPRD1, NKX6-2, GPR37L1, CCDC32, ZFP92,
ZC3H10, MEF2C, KCNN3, SHROOM4, SCG3, CDC42BPA, RP1-283E3.4, SRCAP, CARD14, PER2, EEF2K, GUSBP2, GUCY2C, RHBDL2, CEP152, ERVFRD-1, CTD-2311M21.2, TUNAR, DFFB, ASRGL1, CREBBP, CSPG4P12, PTPRVP, AGO2, SMIM8,
HMBOX1, WASF2, PLEKHA2, ZNF605, GRIP2, AC005281.1, DUXAP9, ZNF571, TRIM17, CTB-167G5.6, PDPK2P, FAM13A, TNR, MPHOSPH8, RBM28, BEAN1, HSD17B2, ALG1L2, ZNF280D, CREB1, CC2D2B, BPTF, CTD-2562G15.2, RP11-551L14.4, GALR1,
RPAIN, BMS1P2, RBMS2, ZNF891, KIAA0040, JRK, MYO5C, NCOA1, SRRM1, MUC22, PHF21A, KCNJ10, ARID3B, PGR, TIMM23B, LRIG2, ZNF529, PPFIA2, RRP7BP, PZP2P, F2RL3, ZNF273, KANSL1, KCNC4, OR2A1
